Organism: Homo sapiens
Source: miEAA, miRBase Pubmed precursor

microRNAs (2):
hsa-mir-125b-1 hsa-mir-125b-2

microRNA set: 15722555
